Organism: Homo sapiens
Source: Harmonizome dataset Pathway Commons Protein-Protein Interactions
Set type: interacting protein
Association: protein-protein associations from low-throughput or high-throughput protein-protein interaction data
Measurement: association by data aggregation

Genes (39):
AR, ARRB2, C1QA, CREB1, CRYBG1, DAXX, FADD, FAS, FLNC, GLUL, GORASP1, GRB2, HEYL, HNRNPA1, HNRNPA2B1, HNRNPH1, LIMD1, LIMK2, LIMS2, MBD1, MTMR4, NR2F2, RGS3, SIAH1, SIAH2,
SKIL, SNIP1, SRSF1, SRSF5, SUMO1, TGFB1I1, TOX4, TP53, TP73, TRA2B, UBC, UBE2I, ZNF107, ZYX

Gene list: HIPK3
homeodomain interacting protein kinase 3.  (NCBI Entrez Gene Database, 10114)
Link: http://www.ncbi.nlm.nih.gov/gene/10114
